Curated Gene Ontology annotations of one organism
Evidence codes: ISS sequence or structural similarity

extracellular region (cellular component, GO:0005576)
- APOC2 (Apolipoprotein C-II): located in, ISS
- APOC1 (Apolipoprotein C-I): located in, ISS

Organism: Ellobius talpinus
